Organism: Xenopus tropicalis
Source: Alliance of Genome Resources disease annotations
Evidence codes: IEA electronic annotation

Associated genes (1):
- atxn7l3 (ataxin 7-like 3): implicated via orthology, IEA based on ATXN7L3 (Hsa)

Disease: Harel-Tora neurodevelopmental syndrome
An autosomal dominant intellectual developmental disorder characterized by global developmental delay, hypotonia, delayed walking, variably impaired intellectual development with speech delay, and dysmorphic facial features that has material basis in heterozygous mutation in the ATXN7L3 gene on chromosome 17q21.
Identifier: DOID:0070711
Parent terms: is a autosomal dominant intellectual developmental disorder
